microRNA set: GCCCUGC
Species: Homo sapiens
Database: miEAA, miRBase Seed family mature

microRNAs (2):
- hsa-miR-3173-5p
- hsa-miR-6799-3p
